microRNA set: NONMMUG044549
Species: Mus musculus
Database: miEAA, NPInter mature

microRNAs (6):
- mmu-miR-140-5p
- mmu-miR-199a-5p
- mmu-miR-199b-5p
- mmu-miR-497a-5p
- mmu-miR-5127
- mmu-miR-876-5p
